Gene set: TG(14:1(9Z)/22:6(4Z,7Z,10Z,13Z,16Z,19Z)/20:4(5Z,8Z,11Z,14Z))
Species: Homo sapiens
Database: Harmonizome dataset HMDB Metabolites of Enzymes
Link: http://www.hmdb.ca/metabolites/HMDB48380
Set type: metabolite
Association: protein-metabolite associations by manual literature curation
Measurement: association by literature curation

Genes (34):
- PNPLA3 (patatin like domain 3, 1-acylglycerol-3-phosphate O-acyltransferase)
- PNLIPRP1 (pancreatic lipase related protein 1)
- APOC3 (apolipoprotein C3)
- CD36 (CD36 molecule (CD36 blood group))
- CEL (carboxyl ester lipase)
- APOA4 (apolipoprotein A4)
- CPT1A (carnitine palmitoyltransferase 1A)
- LIPG (lipase G, endothelial type)
- DGAT2 (diacylglycerol O-acyltransferase 2)
- CETP (cholesteryl ester transfer protein)
- APOA5 (apolipoprotein A5)
- MOGAT1 (monoacylglycerol O-acyltransferase 1)
- CES1 (carboxylesterase 1)
- LIPA (lipase A, lysosomal acid type)
- PNLIP (pancreatic lipase)
- DGAT1 (diacylglycerol O-acyltransferase 1)
- SLC27A1 (solute carrier family 27 member 1)
- PNLIPRP2 (pancreatic lipase related protein 2 (gene/pseudogene))
- LIPC (lipase C, hepatic type)
- PLB1 (phospholipase B1)
- APOE (apolipoprotein E)
- PNPLA4 (patatin like domain 4, phospholipase and triacylglycerol lipase)
- CPT1B (carnitine palmitoyltransferase 1B)
- MOGAT2 (monoacylglycerol O-acyltransferase 2)
- MGLL (monoglyceride lipase)
- LIPF (lipase F, gastric type)
- APOB (apolipoprotein B)
- LPL (lipoprotein lipase)
- CPT2 (carnitine palmitoyltransferase 2)
- P4HB (prolyl 4-hydroxylase subunit beta)
- MTTP (microsomal triglyceride transfer protein)
- MOGAT3 (monoacylglycerol O-acyltransferase 3)
- APOA1 (apolipoprotein A1)
- LIPE (lipase E, hormone sensitive type)
